# regulation of prostaglandin biosynthetic process

Organism: Mus musculus
Source: Gene Ontology annotations
Aspect: biological process
Evidence codes: IMP mutant phenotype

Any process that modulates the frequency, rate or extent of the chemical reactions and pathways resulting in the formation of prostaglandin.

Genes annotated directly (1):
- Fabp5 (fatty acid binding protein 5, epidermal): involved in, IMP PMID:29440395

Further genes annotated to more specific terms (14):
Anxa1, Avp, Avpr1a, Cd74, Edn1, Edn2, Il1b, Mapk9, Pibf1, Pla2g3, Pla2g4a, Plaa, Ptgs2, Sirt1

Identifier: GO:0031392
Synonyms: regulation of prostaglandin anabolism; regulation of prostaglandin biosynthesis; regulation of prostaglandin formation; regulation of prostaglandin synthesis
Parent terms: is a regulation of unsaturated fatty acid biosynthetic process
Regulates: regulates prostaglandin biosynthetic process
Child terms with annotated genes: negative regulation of prostaglandin biosynthetic process (2); positive regulation of prostaglandin biosynthetic process (12)
